GO term: late endosome to lysosome transport
Species: Canis lupus familiaris
Database: Gene Ontology annotations
Description: The directed movement of substances from late endosome to lysosome.
Identifier: GO:1902774
Parent terms: is a lysosomal transport
Aspect: biological process
Evidence codes: IBA biological aspect of ancestor; IEA electronic annotation

Genes annotated directly (3):
- ARL8B (ADP ribosylation factor like GTPase 8B): involved in, IBA; IEA
- SNAPIN (SNAP associated protein): involved in, IBA
- ARL8A (ARF like GTPase 8A): involved in, IBA

Genes annotated directly: involved in, IEA (8):
CHMP2B, CHMP7, CHMP4A, CHMP4C, CHMP1A, CHMP2A, CHMP3, C9orf72
